Mullerian aplasia and hyperandrogenism
Drosophila melanogaster, Alliance of Genome Resources disease annotations

A disorder of sexual development characterized by primary amenorrhea, an underdeveloped or absent uterus, and clinical hyperandrogenism that has material basis in heterozygous mutation in the WNT4 gene on chromosome 1p36.12.

Identifier: DOID:0111526
Synonyms: Mullerian duct failure and hyperandrogenism; WNT4 deficiency
Parent terms: is a autosomal dominant disease; is a hyperandrogenism; is a disorder of sexual development
Evidence codes: IEA electronic annotation

Associated genes (1):
- Wnt2 (Wnt oncogene analog 2): implicated via orthology, IEA based on WNT4 (Hsa)
